Organism: Mus musculus
Source: miEAA, miRTarBase mature

microRNAs (10):
mmu-miR-344d-3p, mmu-miR-344e-3p, mmu-miR-410-3p, mmu-miR-340-5p, mmu-miR-142a-5p, mmu-miR-712-5p, mmu-miR-692, mmu-miR-377-3p, mmu-miR-183-5p, mmu-miR-205-5p

microRNA set: Slc35a1
